GO term: positive regulation of calcium ion transport
Species: Bos taurus
Database: Gene Ontology annotations
Description: Any process that activates or increases the frequency, rate or extent of the directed movement of calcium ions into, out of or within a cell, or between cells, by means of some agent such as a transporter or pore.
Identifier: GO:0051928
Synonyms: positive regulation of calcium transport; up regulation of calcium ion transport; up-regulation of calcium ion transport; upregulation of calcium ion transport
Parent terms: is a positive regulation of monoatomic ion transport; is a regulation of calcium ion transport
Regulates: positively regulates calcium ion transport
Child terms with annotated genes: positive regulation of calcium ion import (6); positive regulation of calcium ion import into sarcoplasmic reticulum (1); positive regulation of calcium ion transmembrane transport (17)
Aspect: biological process
Evidence codes: IEA electronic annotation; ISS sequence or structural similarity

Genes annotated directly (2):
- CCL3 (chemokine (C-C motif) ligand 3): involved in, ISS
- F2R (coagulation factor II thrombin receptor): involved in, ISS

Genes annotated directly: involved in, IEA (7):
CCL5, CRACR2A, MYLK, ORAI1, STIM2, WFS1, WNK3

Further genes annotated to more specific terms (21):
- CCL2 (chemokine (C-C motif) ligand 2)
- PDGFRB (platelet derived growth factor receptor beta)
- CXCL9 (C-X-C motif chemokine ligand 9)
- PLCG1 (phospholipase C gamma 1)
- CXCL11 (C-X-C motif chemokine ligand 11)
- ATP2A1 (ATPase sarcoplasmic/endoplasmic reticulum Ca2+ transporting 1)
- PDPK1 (3-phosphoinositide dependent protein kinase 1)
- SNCA (synuclein alpha)
- F2RL3 (F2R like thrombin or trypsin receptor 3)
- TRPC1 (transient receptor potential cation channel subfamily C member 1)
- CXCL10 (C-X-C motif chemokine ligand 10)
- CD19 (CD19 molecule)
- CAPN3 (calpain 3)
- CXCL12 (C-X-C motif chemokine ligand 12)
- GRM6 (glutamate metabotropic receptor 6)
- CXCR3 (C-X-C motif chemokine receptor 3)
- GCG (glucagon)
- GPER1 (G protein-coupled estrogen receptor 1)
- NPSR1 (neuropeptide S receptor 1)
- MS4A1 (membrane spanning 4-domains A1)
- P2RX4 (purinergic receptor P2X 4)
